IGG GLYCOSYLATION
Homo sapiens, Enrichr library GWAS Catalog 2025

Set type: genes mapped to variants associated with a trait
Resource: https://www.ebi.ac.uk/gwas

Genes (23):
ABCF2, ANKRD55, B4GALT1, BACH2, CACNA1I, DERL3, FUT8, HLA-DQA2, HLA-DQB2, IKZF1, IL6ST, KMT5B, LAMB1, MGAT3, PEX5, PRRT1, RECK, SLC38A10, SMARCB1, SMARCD3, ST6GAL1, SYNGR1, TAB1
